SCC-3
Homo sapiens, Harmonizome dataset COSMIC Cell Line Gene Mutation Profiles

Set type: cell line
Association: gene-cell line associations by mutation of gene in cell line
Measurement: gene mutation by data aggregation

Genes (569):
AAAS, AACS, AARSD1, ABCA1, ABCA10, ABCC3, ABCF2, ABRAXAS2, ACCSL, ACSF3, ACTA1, ADAM11, ADAM2, ADCY1, ADGRA1, ADGRB3, ADGRE1, ADGRF5, ADGRV1, AFDN, AGA, AGAP3, AGO2, AKAP11, ALK,
ALPI, ALS2, AMPH, ANAPC5, ANGPT4, ANKAR, ANKRD11, ANKRD35, APOL6, AQR, ARFGEF3, ARHGAP20, ARHGAP42, ARMCX3, ARRDC4, ASB11, ASH1L, ASPG, ASTN1, ATAD2, ATE1, ATG2A, ATN1, AUNIP, BAZ1B,
BDKRB1, BICRA, BIRC6, BLTP1, BMX, BNC1, BRD8, BRD9, BRPF1, BRWD3, BSN, BTG2, C1QB, CA5B, CACHD1, CACNA1A, CACNA1B, CALB2, CALHM2, CAMK2D, CAPN6, CAPS2, CARMIL3, CAVIN4, CCDC144A,
CCDC18, CCDC191, CCDC80, CCL21, CCN6, CCNB3, CCND1, CCNDBP1, CD36, CD84, CD96, CDC42BPG, CDCA7, CDH13, CDH2, CDH23, CDHR3, CEACAM5, CELSR1, CENPI, CEP152, CEP350, CERS6, CFTR, CGB8,
CHAT, CHD4, CHD9, CIITA, CKAP2L, CKMT1B, CLCN1, CLCN6, CLEC3A, CLEC4M, CLK1, CNTNAP4, COBL, COL12A1, COL17A1, COL20A1, COL6A2, COL6A3, COL9A2, COPA, COPE, COPS2, CRIPAK, CRYGS, CSMD2,
CSTF2, CTLA4, CTNND1, CUBN, CXCL11, CYLC1, DALRD3, DCAF5, DCBLD1, DCLRE1B, DDX41, DENND1A, DENND4A, DHCR7, DHTKD1, DHX34, DHX9, DIP2C, DMRT1, DNAH1, DNAH10, DNAH9, DNAJC16, DNER, DPRX,
DRC7, DST, DTNBP1, DTX2, DUOXA2, DYRK1A, E2F8, EBI3, ECE1, EEF1DP1, EEFSEC, EFL1, EGFLAM, EHBP1, EIF2AK3, EIF2S1, EIF3D, EIF4G1, EIF4G3, ELAVL3, ELL2, ELN, ELOA2, EML1, EML2,
EMP1, ENAM, ENDOU, EPHB1, EPPK1, EPS15L1, ERAP2, ERBB3, ESCO1, FAM186B, FAR2, FBXO44, FBXO47, FCAMR, FCGBP, FCHO1, FKBP9, FLG, FLNB, FLNC, FREM1, FRK, FRMPD4, FRYL, GABRB1,
GAS6, GATM, GGA1, GIMAP4, GK5, GLIPR1L2, GPR149, GPRASP1, GRIN2C, GRM2, GSTA5, H2AC14, HAS1, HCFC1, HDAC5, HEATR5A, HECA, HELB, HELZ2, HEPH, HIF3A, HIP1, HK3, HLA-A, HLA-C,
HLA-DQB1, HLX, HOXB2, HPS3, ID1, IFT54, IL12RB1, INKA2, INTS1, INTU, IQGAP3, IQSEC3, ITGB5, ITIH5, ITPKB, ITPR2, JAKMIP3, JMJD6, KANK1, KCNA10, KCNMA1, KCNT2, KDM5B, KEL, KIAA1671,
KIDINS220, KIF15, KIF19, KIF26B, KLC1, KLK12, KMT2E, KRT25, KRT75, KRT86, KRTAP4-8, L1CAM, L3MBTL4, LAMA2, LARP4, LARP4B, LCT, LDHD, LDLRAD1, LILRA6, LILRB3, LONRF1, LOXL1, LRBA, LRP12,
LRP1B, LRRC15, LRRC55, LRRC8A, LSM14B, LTB4R2, MACF1, MAD1L1, MAGEB3, MAGED1, MAN2B2, MAP2K1, MAP3K4, MAP7D2, MATCAP2, MATN4, MAVS, MCF2L, MDS2, MED12, MED15, MELK, MIDN, MINDY4, MOB4,
MOCS1, MORN5, MRPS2, MSH3, MST1R, MTBP, MTCL1, MTF1, MTF2, MUC16, MUC19, MXI1, MXRA5, MYBBP1A, MYEOV, MYH14, MYO18A, MYO3A, MYOF, MYOG, NACA, NBEAL1, NBEAL2, NBPF9, NCAN,
NCAPD2, NCOR2, NEFH, NFRKB, NLRP14, NLRP8, NOTCH3, NOX4, NPC1, NT5DC2, NUP155, OBSL1, OLR1, OR10G7, OR10H3, OR10J5, OR10T2, OR13A1, OR2AG1, OR2D2, OR2D3, OR2G2, OR2L1P, OR4C5, OR4K17,
OR51Q1, OR51T1, OR51V1, OR52J3, OR52N4, OR5A1, OR5AU1, OR5K3, OR6C2, OSBP2, OSBPL1A, OSBPL5, OSBPL7, OTOGL, OTOP3, OVCH2, PADI3, PALLD, PARD3B, PASK, PC, PCBP4, PCDHA11, PCDHA4, PCLO,
PCSK5, PDP2, PEDS1, PEDS1-UBE2V1, PER3, PEX7, PIGH, PIGN, PIKFYVE, PINX1, PKN1, PLA2G3, PLCE1, PLCL2, PLEC, PLOD3, POC1A, POLRMT, POU2F3, PPFIA4, PPM1J, PPP2R5B, PRAM1, PRLR, PRRC2A,
PRUNE2, PSMD13, PTER, PTGES3L, PTGES3L-AARSD1, PTH2R, PTPRB, PTPRH, PTPRT, RANBP2, RANGAP1, RBBP6, RBKS, RBM15B, RBM25, RCBTB1, RDX, RELN, RFX1, RHPN2, RNF157, RNF220, ROR2, RP1L1, RPP30,
RPRD2, RPS6KA5, RRBP1, RSPH10B2, RTN4, RTP1, RUFY2, RUNDC3A, RYR3, S100A9, SALL2, SCLY, SCN7A, SEC14L5, SELP, SEMA3B, SEMA3F, SERPINB4, SERPINB7, SFR1, SFT2D1, SH2B2, SHC1, SHISA7, SI,
SIGLEC16, SIGLEC8, SKIC2, SLC10A5, SLC12A6, SLC24A2, SLC25A27, SLC35A2, SLC35G5, SLC36A4, SLC44A4, SLC44A5, SLC6A17, SLC75A1, SLC7A8, SLCO1B1, SLCO6A1, SLFN11, SLFN13, SLITRK3, SMC4, SMG1, SMOC2, SNAPC5, SORL1,
SPEG, SPEN, SPG11, SPIN1, SPIN2A, STAT4, STRA6, SUPV3L1, SYCP3, SYNE1, SYNGR1, SYNM, SYT1, TBC1D23, TBC1D29P, TBX19, TCP11L1, THSD1, THSD4, THSD7A, THUMPD3, TIPARP, TLN1, TMEM108, TMEM131L,
TMEM132B, TMEM161A, TMEM192, TNFRSF9, TNK2, TNRC18, TOB2, TPTE, TRAM2, TRERF1, TRO, TRPC6, TRPM5, TSGA10, TTLL4, TTN, UBA5, UBC, UBFD1, UBN1, UBR4, UBR5, UGGT1, ULK4, UMODL1,
UNK, UQCR10, USP16, USP37, VMA21, VWA5A, WDFY3, WDR73, WDR87, WDR91, WFDC6, WRN, XPOT, YBX1, YTHDC2, YTHDF2, ZC3H13, ZDHHC11, ZDHHC17, ZFHX2, ZFP30, ZFP69, ZFP82, ZFYVE26, ZFYVE28,
ZNF143, ZNF223, ZNF28, ZNF302, ZNF354B, ZNF436, ZNF506, ZNF513, ZNF609, ZNF614, ZNF638, ZNF677, ZNF714, ZNF780B, ZNF805, ZNF92, ZPBP, ZXDC, ZYG11A
